Organism: Homo sapiens
Source: Harmonizome dataset HMDB Metabolites of Enzymes
Set type: metabolite
Association: protein-metabolite associations by manual literature curation
Measurement: association by literature curation

Genes (14):
- DRD4 (dopamine receptor D4)
- CHRM3 (cholinergic receptor muscarinic 3)
- HTR2C (5-hydroxytryptamine receptor 2C)
- HRH1 (histamine receptor H1)
- DRD2 (dopamine receptor D2)
- ADRA1A (adrenoceptor alpha 1A)
- CHRM4 (cholinergic receptor muscarinic 4)
- CHRM5 (cholinergic receptor muscarinic 5)
- CHRM1 (cholinergic receptor muscarinic 1)
- ADRA1D (adrenoceptor alpha 1D)
- CHRM2 (cholinergic receptor muscarinic 2)
- DRD1 (dopamine receptor D1)
- HTR2A (5-hydroxytryptamine receptor 2A)
- ADRA1B (adrenoceptor alpha 1B)

Gene set: Propiomazine
Link: http://www.hmdb.ca/metabolites/HMDB14915
